Transcription factor: ZBTB45 (zinc finger and BTB domain containing 45)
Species: Homo sapiens
Database: ChEA3 tissue library, circulatory
Content: genes co-expressed with the factor in samples of this tissue

Co-expressed genes (300):
ZDHHC8, ZNF513, MYPOP, VPS9D1, SPHK2, EVI5L, MED25, MINK1, ZDHHC1, LRFN3, WDR24, ZNF524, MAPK7, FAAP100, GIPC1, SLC33A2, DUSP8P5, MED15, MAP2K7, TMEM259, SGSH, MARK4, TMEM240, INF2, BAHD1,
DNAJC30, CHMP6, SPPL2B, CBARP, PGAP6, CAMTA2, CCDC61, FAM234A, CTXN1, SH3GL1, EPN1, RFNG, CC2D1A, CARM1, GNB3, WIZ, ZNF575, SGSM3, TMEM256-PLSCR3, TMEM184B, C11orf68, MAP3K10, MPND, NPDC1, DNAJC4,
PSKH1, PLD3, NLGN2, CEL, ZMIZ2, BTBD2, NDOR1, ZNF775, TOLLIP, BORCS6, UBTD1, USP21, TRPV4, SPATC1L, MEN1, ENTREP3, PIGZ, PPP1R37, MBOAT7, TRMT2A, DLG4, P3H3, CHST14, TEPSIN, FBXW9,
ANO8, SAXO4, ZNF580, RAB5C, RNF208, XKR8, NCKAP5L, NAGLU, SHARPIN, FAM167B, ZNF865, PGLS, SUFU, HDAC10, SEMA4G, SCAF1, TMEM115, USP20, MED16, TOR4A, FAM171A2, HSD17B1, PIP5K1C, GRN, TMEM94,
PCGF2, MAP7D1, FBXL9P, PAK4, MICALL1, GGA3, G6PC3, ZBTB7B, MXD4, MOSPD3, CERS1, ZNF768, BCKDK, SHISA4, TBKBP1, ANAPC2, SAMD10, FKRP, AP2A1, KAT2A, TMEM150A, AC112497.1, DAGLA, GORASP1, TAB1,
TNFSF12, TRIM62, FAM53A, TMEM129, NAT14, ABCD1, SLC38A12, ZNF444, CPSF1, NACC1, PLXNB3, NUCB1, CLPTM1, ABHD8, TSC22D4, NACAD, JMJD7, MMP25, CLDN15, GGN, ZNHIT2, PHETA1, MVB12A, PCNX3, SRC,
ZBTB12, THAP8, MAP1S, PLEKHG5, TMEM79, RAB11FIP3, ADAMTS7, SCNN1D, SDF4, SLC39A13, GNA11, RP11-274B21.3, RAI1, NME3, ATP6AP1, NECTIN2, RGS11, ZNF579, PRKCSH, TMCC2, HSF1, ZNF653, B4GALT7, AC129492.1, PPP1R9B,
TRIP6, COPE, FZR1, SH2B1, MCRIP1, AC018755.16, CLEC4GP1, TRIM46, XRCC1, CPTP, RFX1, CMTM1, TUBG2, GPS1, SLC9A5, CTC-281F24.5, FASTK, ESS2, SLC16A13, SPATA20, KIAA2013, GAA, SLC45A1, INPPL1, ZNF771,
TMEM143, ZNF219, PTOV1, CCDC106, CANT1, CCDC85B, RP11-989E6.13, CFAP184, ABHD17A, CTA-963H5.5, KCTD17, ACAP3, ZNF428, COASY, TMEM161A, CLCN7, ENGASE, MAN2B1, ZNF710, RP11-599B13.6, RAB1B, RABGGTA, HSD17B1P1, TCF15, IGSF23,
IDUA, FIZ1, PANX2, CSNK1D, MIER2, WBP1, HDAC7, NME4, GJD3, ZNF358, RP11-274B21.4, FOXO6, ZNF692, DYRK1B, ZNF784, FHIP2B, RHBDF1, TGFB1, ZNF687, GAMT, ALOX12, EFNA4, NAA60, PNPLA6, ATP13A1,
MOGS, SLC9A1, DXO, PCSK4, FBXO10, SLC38A10, PWWP2B, B3GALT6, TPRN, PIGQ, BBC3, FBXL19, PXN, SCAMP4, HCFC1R1, ACBD4, TBC1D13, ABCG4, PTDSS2, UBALD1, SPRN, INCA1, TMEM175, LRRC75B, FAM3D,
P3H4, GPR108, SIN3B, BORCS8-MEF2B, ARRDC1, PPOX, IRF2BP1, NYAP1, RNPEPL1, CCDC183, OCEL1, TTLL11, WBP2, ADAMTS13, ZNF76, PPP6R1, NEURL4, GPR137, ZGLP1, MAPK3, MGAT4B, EVA1B, MIR1199, AK1, ZFTRAF1
